Organism: Sus scrofa
Source: Gene Ontology annotations
Aspect: biological process
Evidence codes: IEA electronic annotation

Genes annotated directly (1):
- ZPR1 (ZPR1 zinc finger): involved in, IEA

GO term: DNA endoreduplication
Regulated re-replication of DNA within a single cell cycle, resulting in an increased cell ploidy. An example of this process occurs in the synthesis of Drosophila salivary gland cell polytene chromosomes.
Identifier: GO:0042023
Synonyms: DNA endoreplication; DNA re-duplication
Parent terms: is a cell cycle DNA replication
